# transcription by RNA polymerase III

Organism: Bos taurus
Source: Gene Ontology annotations
Aspect: biological process
Evidence codes: IBA biological aspect of ancestor; IEA electronic annotation; ISS sequence or structural similarity

The synthesis of RNA from a DNA template by RNA polymerase III, originating at an RNAP III promoter.

Genes annotated directly (5):
- BRF1 (BRF1 RNA polymerase III transcription initiation factor subunit): involved in, IBA
- POLR1D (RNA polymerase I and III subunit D): involved in, IBA
- TBP (TATA-box binding protein): involved in, ISS
- CRCP (CGRP receptor component): involved in, ISS
- POLR3GL (RNA polymerase III subunit GL): involved in, IEA; ISS

Genes annotated directly: involved in, IEA (13):
- GTF3C2 (general transcription factor IIIC subunit 2)
- GTF3C3 (general transcription factor IIIC subunit 3)
- GTF3C6 (general transcription factor IIIC subunit 6)
- POLR1C (RNA polymerase I and III subunit C)
- POLR2E (RNA polymerase II, I and III subunit E)
- POLR2H (RNA polymerase II, I and III subunit H)
- POLR2K (RNA polymerase II, I and III subunit K)
- POLR2L (RNA polymerase II, I and III subunit L)
- POLR3C (RNA polymerase III subunit C)
- POLR3D (RNA polymerase III subunit D)
- POLR3E (RNA polymerase III subunit E)
- POLR3F (RNA polymerase III subunit F)
- POLR3G (RNA polymerase III subunit G)

Further genes annotated to more specific terms (18):
A0A3Q1LYQ0, BDP1, ELL, GTF3C1, GTF3C4, GTF3C5, ICE1, ICE2, LOC112441635, POLR2F, POLR3A, POLR3B, POLR3H, POLR3K, SNAPC3, SNAPC4, SNAPC5, ZC3H8

Identifier: GO:0006383
Synonyms: transcription from Pol III promoter; transcription from RNA polymerase III promoter
Parent terms: is a DNA-templated transcription
Child terms with annotated genes: transcription initiation at RNA polymerase III promoter (20); termination of RNA polymerase III transcription (11); 5S class rRNA transcription by RNA polymerase III (2); snRNA transcription by RNA polymerase III (7); tRNA transcription by RNA polymerase III (6)
